# PMC3093880__F9

Organism: Homo sapiens
Source: Harmonizome dataset PFOCR Pathway Figure Associations 2023
Set type: pathway

Associations among miR-122-identified targets (Pathway Figure Optical Character Recognition, )

Genes (28):
ARHGAP1, CDA, CEBPB, CREB1, CSRP1, FOSL1, FOSL2, G6PD, GIT1, JUN, MAP2K1, METAP2, MIF, MMP7, MYLK, PAK4, PNN, PRPH, PTPN1, PXN, RAC1, SLC2A1, SLC2A3, SMARCA4, TRIP6,
VAMP2, VAMP3, VIM

Study: PMC3093880
Link: https://pfocr.wikipathways.org/figures/PMC3093880__F9.html
